# dilated cardiomyopathy 2I

Organism: Rattus norvegicus
Source: Rat Genome Database disease ontology annotations
Evidence codes: ISO sequence orthology

A dilated cardiomyopathy characterized by characterized by early-onset severe congestive heart failure that has material basis in homozygous mutation in the CAP2 gene on chromosome 6p22.3.

Genes annotated directly (1):
- Cap2 (cyclase associated actin cytoskeleton regulatory protein 2): ISO from OMIM; ISO from ClinVar PMID:25741868

Identifier: DOID:0061413
Synonyms: CMD2I; Dilated Cardiomyopathy 2I
Parent terms: is a autosomal recessive disease; is a dilated cardiomyopathy
